Organism: Homo sapiens
Source: Enrichr library Virus-Host PPI P-HIPSTer 2020
Set type: human proteins that interact, or are predicted to interact, with a virus or viral protein
Resource: http://phipster.org/

Genes (133):
- TONSL (tonsoku like, DNA repair protein)
- ASB4 (ankyrin repeat and SOCS box containing 4)
- BRD4 (bromodomain containing 4)
- ANKRD6 (ankyrin repeat domain 6)
- ANKRD33 (ankyrin repeat domain 33)
- USH1G (USH1 protein network component sans)
- ESR1 (estrogen receptor 1)
- BRD2 (bromodomain containing 2)
- ANKRD30A (ankyrin repeat domain 30A)
- CTTNBP2 (cortactin binding protein 2)
- BCL3 (BCL3 transcription coactivator)
- ANKRD63 (ankyrin repeat domain 63)
- ANKRD65 (ankyrin repeat domain 65)
- POTEJ (POTE ankyrin domain family member J)
- ANKFY1 (ankyrin repeat and FYVE domain containing 1)
- ANKRD36C (ankyrin repeat domain 36C)
- DAPK1 (death associated protein kinase 1)
- GABPB2 (GA binding protein transcription factor subunit beta 2)
- ANKRD17 (ankyrin repeat domain 17)
- KANK1 (KN motif and ankyrin repeat domains 1)
- ANKRD37 (ankyrin repeat domain 37)
- PPP1R16B (protein phosphatase 1 regulatory subunit 16B)
- A8MYG8
- RIPK4 (receptor interacting serine/threonine kinase 4)
- CLPB (ClpB family mitochondrial disaggregase)
- MGLL (monoglyceride lipase)
- POTEA (POTE ankyrin domain family member A (gene/pseudogene))
- ANKRD28 (ankyrin repeat domain 28)
- POTEG (POTE ankyrin domain family member G)
- FEM1A (fem-1 homolog A)
- ANKRD20A4P (ankyrin repeat domain 20 family member A4, pseudogene)
- ANKK1 (ankyrin repeat and kinase domain containing 1)
- ASB18 (ankyrin repeat and SOCS box containing 18)
- TANC1 (tetratricopeptide repeat, ankyrin repeat and coiled-coil containing 1)
- ANKS1B (ankyrin repeat and sterile alpha motif domain containing 1B)
- HACE1 (HECT domain and ankyrin repeat containing E3 ubiquitin protein ligase 1)
- BRD10 (bromodomain containing 10)
- ASB7 (ankyrin repeat and SOCS box containing 7)
- UACA (uveal autoantigen with coiled-coil domains and ankyrin repeats)
- NFKBIL1 (NFKB inhibitor like 1)
- SOWAHD (sosondowah ankyrin repeat domain family member D)
- FANK1 (fibronectin type III and ankyrin repeat domains 1)
- ASB16 (ankyrin repeat and SOCS box containing 16)
- POTEE (POTE ankyrin domain family member E)
- POTEC (POTE ankyrin domain family member C)
- ZMYND8 (zinc finger MYND-type containing 8)
- ANKRD55 (ankyrin repeat domain 55)
- ANKRD20A3P (ankyrin repeat domain 20 family member A3, pseudogene)
- PPP1R12B (protein phosphatase 1 regulatory subunit 12B)
- TNNI3K (TNNI3 interacting kinase)
- SIRT1 (sirtuin 1)
- SMARCA4 (SWI/SNF related BAF chromatin remodeling complex subunit ATPase 4)
- ANK2 (ankyrin 2)
- ANKRD36B (ankyrin repeat domain 36B)
- ANKRD30B (ankyrin repeat domain 30B)
- NFKBIA (NFKB inhibitor alpha)
- NOTCH3 (notch receptor 3)
- ACAP2 (ArfGAP with coiled-coil, ankyrin repeat and PH domains 2)
- ASB15 (ankyrin repeat and SOCS box containing 15)
- NOTCH2 (notch receptor 2)
- POTEB (POTE ankyrin domain family member B)
- ANKS1A (ankyrin repeat and sterile alpha motif domain containing 1A)
- INVS (inversin)
- A8MQB9
- TRPA1 (transient receptor potential cation channel subfamily A member 1)
- SPTAN1 (spectrin alpha, non-erythrocytic 1)
- MIB2 (MIB E3 ubiquitin protein ligase 2)
- ANKIB1 (ankyrin repeat and IBR domain containing 1)
- ESPN (espin)
- GRB2 (growth factor receptor bound protein 2)
- ANKRD44 (ankyrin repeat domain 44)
- ANKRD27 (ankyrin repeat domain 27)
- POTEI (POTE ankyrin domain family member I)
- POTED (POTE ankyrin domain family member D)
- NFKBIB (NFKB inhibitor beta)
- ANKRD26 (ankyrin repeat domain 26)
- BRDT (bromodomain testis associated)
- ANK3 (ankyrin 3)
- ANKRD62 (ankyrin repeat domain 62)
- ESPNL (espin like)
- TNKS (tankyrase)
- GABPB1 (GA binding protein transcription factor subunit beta 1)
- SHANK3 (SH3 and multiple ankyrin repeat domains 3)
- TARS1 (threonyl-tRNA synthetase 1)
- ANKS4B (ankyrin repeat and sterile alpha motif domain containing 4B)
- ASB2 (ankyrin repeat and SOCS box containing 2)
- EHMT1 (euchromatic histone lysine methyltransferase 1)
- ANKRD20A8P (ankyrin repeat domain 20 family member A8, pseudogene)
- SRC (SRC proto-oncogene, non-receptor tyrosine kinase)
- ANKRD20A2P (ankyrin repeat domain 20 family member A2, pseudogene)
- ANKRD66 (ankyrin repeat domain 66)
- STAT3 (signal transducer and activator of transcription 3)
- NDRG1 (N-myc downstream regulated 1)
- ANKDD1A (ankyrin repeat and death domain containing 1A)
- POTEH (POTE ankyrin domain family member H)
- ANKDD1B (ankyrin repeat and death domain containing 1B)
- PSMD10 (proteasome 26S subunit, non-ATPase 10)
- SNCAIP (synuclein alpha interacting protein)
- NFKB1 (nuclear factor kappa B subunit 1)
- ANKRD61 (ankyrin repeat domain 61)
- PAICS (phosphoribosylaminoimidazole carboxylase and phosphoribosylaminoimidazolesuccinocarboxamide synthase)
- STAT1 (signal transducer and activator of transcription 1)
- EP300 (EP300 lysine acetyltransferase)
- ANKEF1 (ankyrin repeat and EF-hand domain containing 1)
- ANKRD34C (ankyrin repeat domain 34C)
- ANKRD26P1 (ankyrin repeat domain 26 pseudogene 1)
- ANKRD16 (ankyrin repeat domain 16)
- ANKRD23 (ankyrin repeat domain 23)
- ANKRD20A1 (ankyrin repeat domain 20 family member A1)
- NFKBIZ (NFKB inhibitor zeta)
- POTEF (POTE ankyrin domain family member F)
- ASB1 (ankyrin repeat and SOCS box containing 1)
- ASB14 (ankyrin repeat and SOCS box containing 14)
- ANKRD31 (ankyrin repeat domain 31)
- ASB13 (ankyrin repeat and SOCS box containing 13)
- KIDINS220 (kinase D interacting substrate 220)
- TANC2 (tetratricopeptide repeat, ankyrin repeat and coiled-coil containing 2)
- FEM1C (fem-1 homolog C)
- ABHD17A (abhydrolase domain containing 17A, depalmitoylase)
- ANK1 (ankyrin 1)
- ANKRD50 (ankyrin repeat domain 50)
- OSBPL1A (oxysterol binding protein like 1A)
- POTEM (POTE ankyrin domain family member M)
- MIB1 (MIB E3 ubiquitin protein ligase 1)
- ASB3 (ankyrin repeat and SOCS box containing 3)
- PGAP1 (post-GPI attachment to proteins inositol deacylase 1)
- ANKRD52 (ankyrin repeat domain 52)
- RFXANK (regulatory factor X associated ankyrin containing protein)
- ANKRD1 (ankyrin repeat domain 1)
- CASKIN1 (CASK interacting protein 1)
- POTEB2 (POTE ankyrin domain family member B2)
- ANKHD1 (ankyrin repeat and KH domain containing 1)
- ANKS3 (ankyrin repeat and sterile alpha motif domain containing 3)

Gene set: Vaccinia virus Ankara putative monoglyceride lipase f2
